Organism: Rattus norvegicus
Source: Alliance of Genome Resources disease annotations
Evidence codes: IEA electronic annotation

Associated genes (1):
- Pcdh15 (protocadherin related 15): implicated via orthology, IEA based on PCDH15 (Hsa), Pcdh15 (Mmu), pcdh15b (Dre)

Disease: Usher syndrome type 1F
An Usher syndrome type 1 that has material basis in caused by homozygous or compound heterozygous mutation in the PCDH15 gene on chromosome 10q.
Identifier: DOID:0110832
Synonyms: USH1F; Usher syndrome type IF
Parent terms: is a Usher syndrome type 1
